actin filament organization
Canis lupus familiaris, Gene Ontology annotations

A process that is carried out at the cellular level which results in the assembly, arrangement of constituent parts, or disassembly of cytoskeletal structures comprising actin filaments. Includes processes that control the spatial distribution of actin filaments, such as organizing filaments into meshworks, bundles, or other structures, as by cross-linking.

Identifier: GO:0007015
Synonyms: actin filament organisation
Parent terms: is a supramolecular fiber organization; part of actin cytoskeleton organization
Child terms with annotated genes: actin polymerization or depolymerization (51); skeletal muscle thin filament assembly (5); actin nucleation (25); actin filament network formation (8); actin crosslink formation (10); actin filament bundle organization (40); cardiac muscle thin filament assembly (3); actomyosin contractile ring assembly actin filament organization (4)
Aspect: biological process
Evidence codes: IBA biological aspect of ancestor; IEA electronic annotation; IMP mutant phenotype; ISS sequence or structural similarity

Genes annotated directly (7):
- RAC1 (Rac family small GTPase 1): involved in, IBA; ISS
- ARHGEF2 (Rho/Rac guanine nucleotide exchange factor 2): involved in, IBA; IEA; ISS
- CDC42 (cell division cycle 42): involved in, ISS; IBA
- SETD3 (SET domain containing 3, actin N3(tau)-histidine methyltransferase): involved in, IEA; ISS
- DSG3 (desmoglein 3): involved in, IMP PMID:22796473
- ERMN (ermin): involved in, IEA; IBA
- OOEP (oocyte expressed protein): involved in, ISS

Genes annotated directly: involved in, IEA (46):
- A0A8I3N396
- A0A8I3NPV8
- A0A8I3NWF1
- A0A8I3PGZ8
- A0A8I3PHH1
- A0A8I3PVI5
- A0A8I3S4J1
- A0A8I3SBS7
- AQP2 (aquaporin 2)
- AVIL (advillin)
- CAPZA3 (capping actin protein of muscle Z-line subunit alpha 3)
- CGNL1 (cingulin like 1)
- CNN1 (calponin 1)
- CORO1B (coronin 1B)
- CORO6 (coronin 6)
- DLG1 (discs large MAGUK scaffold protein 1)
- ELMO1 (engulfment and cell motility 1)
- ELMO2 (engulfment and cell motility 2)
- EVL (Enah/Vasp-like)
- FSCN1 (fascin actin-bundling protein 1)
- FSCN2 (fascin actin-bundling protein 2, retinal)
- FSCN3 (fascin actin-bundling protein 3)
- GSN (gelsolin)
- HCLS1 (hematopoietic cell-specific Lyn substrate 1)
- INPPL1 (inositol polyphosphate phosphatase like 1)
- KPTN (kaptin, actin binding protein)
- LOC102152706 (thymosin beta-4)
- MAD2L2 (mitotic arrest deficient 2 like 2)
- MYO19 (myosin XIX)
- MYO1C (myosin IC)
- MYO5A (myosin VA)
- PACSIN1 (protein kinase C and casein kinase substrate in neurons 1)
- PLEC (plectin)
- PPP1R9A (protein phosphatase 1 regulatory subunit 9A)
- RHOF (ras homolog family member F, filopodia associated)
- SCIN (scinderin)
- SH3BP1 (SH3 domain binding protein 1)
- SH3KBP1 (SH3 domain containing kinase binding protein 1)
- SHROOM1 (shroom family member 1)
- SHROOM4 (shroom family member 4)
- TAGLN2 (transgelin 2)
- TMOD3 (tropomodulin 3)
- TMSB10 (thymosin beta 10)
- WAS (WASP actin nucleation promoting factor)
- WASL (WASP like actin nucleation promoting factor)
- WHAMM (WASP homolog associated with actin, golgi membranes and microtubules)

Genes annotated directly: involved in, IBA (23):
A0A8I3NNI1, A0A8I3P5T9, A0A8I3S634, ARHGAP36, CORO2A, CORO2B, FHOD1, FHOD3, LOC119866928, LOC403934, MYO7A, RAC3, RHOBTB1, RHOC, RHOG, RHOG2, RHOH, RHOJ, RHOQ, RHOU, RHOV, RND2, TPM2

Genes annotated directly: involved in, IBA; IEA (46):
POF1B, CORO1A, SAMD14, ELMO3, XIRP1, MYO1G, ARHGAP25, LMOD3, SHROOM3, KASH5, CNN2, MYO1H, LOC119879078, MYO6, CORO1C, TMOD4, MYO1F, XIRP2, HIP1, TRPV3, MYO1E, RND1, PPP1R9B, CNN3, CAP2,
CD2AP, LMOD1, HIP1R, RAC2, RHOD, MYO5C, MYO1B, A0A8I3PUS9, TMOD1, MYO1A, MNMIP1, MYO1D, LOC119875993, TRPV4, A0A8I3S5N9, A0A8I3MSR4, LMOD2, TAGLN3, CAP1, MYO5B, MARCKS

Further genes annotated to more specific terms (106):
A0A8I3N5B8 VILL FMN2 LCP1 GHRL JMY COBL ARPC4 DPYSL3 MICAL1 LOC102153978 FLII ESPN PLS3 AIF1L NRAP ESPNL A0A8I3PAF9 RHOA FAM107A GAS2L2 VIL1 CATIP A0A8I3NVG1 GAS2
LIMD2 SVIL IQGAP2 TCAP DIAPH3 DSTN WASHC5 A0A8I3NK35 ARPC5L WASHC3 LIMA1 PHACTR1 A0A8I3NDN5 A0A8I3S585 BAIAP2L2 WIPF3 IQGAP1 MICAL2 TWF1 CALD1 ACTR2 A0A8I3PW96 GAS2L3 PROX1 WDR1
ACTA1 ADD2 A0A8I3PC87 CAPG A0A8I3PV60 SPIRE1 CARMIL1 TRIM27 FMN1 RFLNA GAS2L1 PLS1 TTC17 ZYX MICAL3 ARPC1A A0A8I3N4J8 A0A8I3PSU8 CFL1 MSRB1 DIAPH2 BAIAP2 FAM171A1 QTRT1 TWF2
LUZP1 FHDC1 VASP A0A8I3RV69 ARPC5 WASHC1 ITGB5 KCTD13 NEB DMTN PSTPIP1 ARPC2 ENAH SPIRE2 PSTPIP2 ARPC1B TTN CFL2 A0A8I3RZD0 ILK EZR NEBL MAGEL2 RFLNB BAIAP2L1
ARPC3 MSRB2 DIAPH1 IQGAP3 LOC102154266 AIF1
